Transcription factor: EN2 (engrailed homeobox 2)
Species: Homo sapiens
Database: ChEA3 tissue library, heart
Content: genes co-expressed with the factor in samples of this tissue

Co-expressed genes (300):
WNT1, SLC5A7, ARSDP1, RPS12P27, CYP46A4P, KCNA1, CYP2F2P, DNAJC19P8, RP11-697E2.7, RP1-149A16.16, AL590762.6, AC008264.4, THPO, GPR19, TMEM88, CHST11, RP11-201O14.1, GLI3, RP11-501C14.7, RP1-145M24.1, DADB-127H9.10, GLI2, RP11-43D4.2, NTRK1, RPS3AP43,
FBXL14, AFF2, RP11-567G24.1, RP5-967N21.7, ARHGAP19-SLIT1, TBX4, DRC2, SIAH3, RP11-744K17.8, KLF3P1, CYP2T1P, TBCAP2, RP11-90D4.4, RP11-615I2.3, LSM12P1, RPS2P41, FSHR, CBLN2, PLPPR4, PABPC1P1, SPDYE22P, BNIP3P27, IKZF4, EPX, AMER3,
TP53I11, MTND5P15, DCDC2B, NID2, BMPER, RP11-201O14.2, TACR3, JAG1, RP11-820K3.4, ASS1P12, NOS1AP, NUCLEOLINP1, RP11-349G13.1, POLR2KP1, RP11-62J1.3, SETP10, RP11-417N10.5, CTC-421K24.1, FAM167A, PPP1R10, DPY19L2P5, H2AC16, NETO1, KB-1907C4.2, EPHB2,
ACTL8, C1orf226, CIMAP2, FERMT1, ZFHX2, GPR50, RPL27P12, BRPF3, RP11-153M3.1, NHLH1, SYT10, RPL7AP65, AQP11, ZBTB39, DCLRE1B, TFAMP1, CIMIP7, KMT2D, DHFRP1, RP11-690I21.1, BCRP6, LRRC4, RP11-175P13.3, PRRX2, JTBP1,
SENP1, RP11-694I15.7, HOXA2, RP4-800M22.2, STX8P1, CIT, VN1R81P, RRM2, OR7E7P, PRPS1P2, ENPP7P5, CREBBP, RP11-487I5.4, SPATA46, RPL7P17, RPL21P121, SLC6A2, PPIAP2, MAT2A, ACP4, TMEM89, HASPIN, LEF1, RPS3AP34, CACNA1F,
GPR179, LYPD6, BTBD18, NKX3-1, VWA5B2, RP5-864K19.6, KCNJ9, SOX1, ARL4C, FMN2, CT45A10, PAX7, URB2, ETV7, ABCB11, BRAP, NEMP1, PTP4A1, CYCSP11, MZT1P1, RIBC1, USP42, DNAJC19P6, RP11-107F6.4, NRP2,
RP11-427P5.3, RP11-93M12.1, TANC2, SAP130, ASIC1, RP11-792A8.3, PHC1P1, CREG1, NUP214, SERPINB2, CHAMP1, CLSTN2, ALX1, AC009299.4, RPS3AP39, SLFNL1, CSNK2A2, SESN2, LAMA1, SLBP, HEY1, PHGDH, FOLR1, MTND2P40, CRIPTOP7,
SLC29A3, MIP, BTF3L4, AC090286.2, RP11-803B1.2, ARID1A, DLEU7, RFC5, PLPPR5, CTD-2369P2.12, SLC3A2, DNAH10, AC006539.3, H2AZP4, AC068134.10, PRIM1, LRRTM1, FOXF2, RP11-325L12.5, SMAD3, CEBPG, EP400, ZNF473, RP11-166O4.4, AC009014.3,
NAPSA, CTA-331F8.1, ATP6V0A2, GGT3P, INHBC, OSGIN1, MAK, RNASEH1P1, RP11-56H16.1, DKK1, TULP3, KLF1, RSPO4, XPOT, P2RY6, ZSCAN22, SLC7A5, GAL3ST4, SRRM2, PLAGL2, MED13L, DBIL5P, KMT5A, RP11-417N10.3, XXBAC-B562F10.12,
DDIAS, NCCRP1, GALP, SLC1A5, DUSP12, DYNLL1, SHBG, RP4-612B18.3, SLC7A1, RPS6P25, RP11-296L22.7, GTF2IP23, LDLRAD3, ADH5P3, FNDC8, SHMT2, CBX5, RP3-521E19.3, AC114812.9, KRT18, PSTK, FXNP2, CSRP2, GRIN2B, RP11-333E13.2,
TET3, RP11-361A23.2, FAM234B, MYOCD, RP11-565J7.1, CTD-2521M24.13, FOXE1, KDM6B, CH507-145C22.2, PCNPP1, RP13-1056D16.2, FRMD6, SP1, RP11-82O19.2, RP1-21O18.3, RHOA, H2AC10P, RP11-1072C15.1, DDIT3, MKX, SLC25A17, XKR3, HIC2, WDR53, HS3ST5,
SIMC1, RIMKLBP1, RAB39B, IL20RB, ZMIZ1, INA, CASP2, FAM222A, PANX2, KLHL10, FBXO5, POM121C, CCNP, ANKRD61, RP11-345I18.4, DTYMK, RPL7AP71, JDP2, LRRC71, CHRNG, DNAH10OS, NOP2, H2AC15, MED30, TRIB3
